# LINC02825

Organism: Homo sapiens
Source: Enrichr library lncHUB lncRNA Co-Expression
Set type: genes whose expression correlates most with the named gene across public RNA-seq samples
Resource: https://amp.pharm.mssm.edu/lnchub/

Genes (100):
ADAM20 ADGRF1 AFF4 ANKAR ANKRD36 ANKRD36B ANKRD36C ARRDC3 ATP11A ATXN1 BDP1 BLID C5orf63 CC2D2B CCDC141 CCDC7 CD47 CDKL2 CHD2 CPLANE1 FAM227A FBXW7 FPGT-TNNI3K GABRB2 GDAP2
GLS GPR52 HAPSTR1 HOOK3 IL15 IL5 INO80D INTU JMY KCNQ3 KIAA0825 KRABD5 LCOR LGALS14 LMO3 LPP MACC1 MAP3K2 MCTP2 MRTFB OCLM OCLN OR13H1 OR2D2 PCDHB12
PLCH1 PLEKHA3 POU5F2 POU6F2 PRSS48 PURA RANBP17 RAPH1 RICTOR RNPC3 RO60 ROS1 RPS6KA3 SFT2D2 SGMS1 SLC39A10 SLC5A3 SLC6A14 SLC9C1 SLCO1B3-SLCO1B7 SLCO1B7 SLF1 SMAD2 SPATA6L SPDYE5
SPINT4 TAS2R13 TAS2R19 TAS2R20 TAS2R30 TAS2R31 TAS2R4 TAS2R43 TAS2R50 TOR1AIP2 UBN2 VMP1 VPS13C WDR74 WFDC13 WSB1 XPR1 ZBED6 ZBTB37 ZC3H11A ZDHHC21 ZNF460 ZNF493 ZNF678 ZNF718
